Organism: Mus musculus
Source: TFLink, small- and large-scale evidence (part 3 of 4)

Targets, continued:
Snx16, Tnfrsf18, Tpx2, Atpsckmt, Tuba4a, Dis3l, Pcnt, Ggact, Tdp2, Arrdc3, Vcan, Cenpe, Strip1, Ralgps2, Zfp276, Kazald1, Ccdc91, Dnaja3, Mdp1, Dnpep, Ndc1, Gm20547, Scand1, Pola2, Kifc5b,
Dvl1, Nfatc2ip, Lamtor5, Cd79a, Atp6v1d, Pdcd2, Baiap2l2, Hacd2, Zfp712, Grk5, M1ap, Gmps, Vipas39, Cdc42ep1, Akt1s1, Gm28042, Impdh2, Ano6, Nuak1, Ampd3, Oxct1, Gm28308, Cyp4f13, Prkacb, Tfr2,
Exosc9, Ubap1, Chaf1b, Cecr2, Spef1, Mcrip2, Psmc4, Snx9, Sema6b, Lzts3, Alg10, Hsp90aa1, Psph, B4galt5, Pdcd1, Git1, Bik, Ly6m, Fkbp1a, Tmco6, Zfp944, Hddc2, Slc25a16, Daxx, Asxl2,
Gria3, Klc4, Nsdhl, Ggt7, Hmgcl, Riok2, Rnf168, Cdh23, Rchy1, Zc3h8, Otud4, Cdk13, B3glct, Cfap77, Cnih2, Sae1, Rbbp6, Rhoj, Ddx49, Zc3h6, Prrc2c, Ulk4, Mterf4, Etv6, Dpp7,
Mybl2, Pafah1b2, Trim11, Kiaa0895, Polm, Tango2, Fen1, B230307C23Rik, Fbxo5, Lmnb2, Vkorc1, Gsk3a, Wdr73, Fundc1, Nmbr, St6galnac3, U2af2, Naa35, Mtx3, Iffo2, Tmem41b, Cpt1c, Malsu1, Lamtor2, Depdc7,
Spata33, Uba7, Dtymk, Necab3, Reep3, Smim8, Dennd5b, Gm10300, Zfp85, 6820408C15Rik, Mthfs, Pdlim3, Calhm6, Eif4a1, Zbtb39, Setd2, Mast4, Man1c1, Crnkl1, Gmip, Usp47, Gm20661, Fbxo6, Zfp54, Exoc6,
Csgalnact1, Crlf2, Mylip, Tmem14c, Ccnl2, Alkbh6, Carmil1, Lck, Zcchc17, Brms1, Serpinf1, Usp36, Sec63, Slc37a3, Slc5a5, Bola1, N4bp2l2, Metap2, Ist1, Gins1, Bltp1, Rgs1, Iglv1, Stag1, Arl5a,
Gm3604, Hook2, Slc26a11, Mlxipl, Naa60, N4bp3, Rfx1, Dbt, Mtmr2, Capn7, H2-Ob, Cdk14, Gtpbp1, Ndufaf7, Snrnp27, Rragd, Cyp4f17, Tmem9, Vdac1, Chac1, Npepps, Wdr83os, Espl1, Prx, Cep43,
Skp1, Dnaja1, Zfp213, Etv5, Tmem80, Mtif2, Hemk2, Ninj2, Rbms2, Gadd45g, Bcl2l11, Tmem94, Myo7a, Lcn2, Cox6a1, Tlr6, Cenpo, Sgk3, Gm28053, Cdc40, Rsl1, Edem1, Scamp3, Hsd17b7, Ccdc97,
Inip, Kif3b, Mob2, Spsb2, Ndufa6, Rela, Prpf8, Carm1, Usp40, Zfp12, Robo3, Bbs9, Ube2k, Lrrk1, Ccp110, Obi1, Ap5m1, Wdr12, Sepsecs, Dexi, Igkv14-100, Ap3d1, Adam32, Krt222, Mex3b,
Ccdc71l, Ddc, Erap1, Abcb8, Lin37, Enho, Rbl1, Zfp36l2, Cic, Pxmp4, Uckl1, Rsf1, Abhd6, Nelfa, Spcs2, Btbd2, Has2, Uck2, Bach1, Cnot3, Slc25a42, Srsf3, Mapk8ip3, Itga2b, Cyren,
Cabyr, Gramd4, Pcyox1l, Cd300lb, Cog3, Vps4b, Smap2, Polr3g, Ccdc80, Itgb3, Fkbp5, Sugp1, Isoc2b, Pcm1, Tmem161b, Chst12, Zfp358, Islr2, Ang, Psmd5, Rps21, Msl1, Ndufb6, Gm43552, Xpc,
2700049A03Rik, Exoc6b, Ube2q2, Med19, Mief2, Snapc1, Dgke, Ddx18, Pola1, Otx1, Nuak2, Pes1, Ranbp3, Taf9, Entpd1, Pprc1, Nrbf2, Cbr4, Zfand1, Cnot6, Xpnpep3, Phf14, Rps6ka2, Gng10, Zfyve19,
Gatad2a, Mrpl1, Prkn, Prkch, Htra4, Birc5, Mcrs1, Sh2b1, Golt1b, Psme2, Srek1ip1, Mettl5, Trim30a, Eif1, Brip1, Atf7, Zfp11, Piezo1, Rab4b, Insig1, Golm1, Ciita, Stxbp5, Shisa4, Phkb,
Fbxw9, Prkcd, A930004D18Rik, Unk, H2ac4, Ebna1bp2, Tmem248, Elovl7, Txndc5, Haus5, Sptlc2, Orc3, Mib2, Eid2b, Whrn, Coa5, Pax6, Eef2k, B3galt1, Pggt1b, Herc1, Iglj3p, 2410002F23Rik, Apobec1, Zfp202,
Dffa, Zfp26, Mcoln3, Klf11, Zfp850, Pdcd7, Zbtb18, Cul9, Dnaja2, Cep290, Gpr55, Rpl29, Mef2b, Ptcd1, Cgas, Gm10717, Loxl4, Trpm8, Elavl1, Mib1, Gm10840, Kctd2, Sdf4, Sf3b3, Gtf2e1,
Irx2, Rgs10, Map2k3, Zfp976, Mkln1, Mtmr10, Dpy19l4, Fdps, Mafb, Peli1, Uggt2, Tmem38b, Ptpn6, Rasgrp2, Rreb1, Lat, Ssu72, Trpv2, Ipo11, Gin1, Sptbn1, Etfb, Gstt3, Rev1, Chst10,
Cep104, Mtmr12, Cry2, Strada, Pcf11, Tmcc1, Cacna1d, Rpl32, Ehd3, Zfp229, Setmar, Golga3, Egln2, Ocel1, Steap2, Pex16, Grsf1, Rnf115, Arhgap27, Ube2e2, Ak5, Sdhb, Dpp8, Wdr48, Mycl,
Bms1, Rbm3, Adgre5, Dhx57, Pycr3, Timm9, Rab6b, Bphl, Haghl, Kmt2e, Med24, Slc38a7, Bcl11a, Nutm1, Abhd2, Exo5, Osmr, Tomm7, Lfng, Ankrd13a, Sptan1, Cd200r1, Secisbp2, Ube4b, Slc23a3,
Supt3, Pdcl3, Ltk, Rheb, Lmbrd2, Ccdc30, Aagab, Znhit3, Bank1, Tmem205, Ndufa9, Bptf, Ca7, Ddb2, Aacs, Gm28043, Rad51c, Xrra1, Ctbp2, Fam171a1, C2cd4d, Unc13b, Ckap5, Napepld, Ndufs5,
Synj1, Tbcd, Apoe, Zfp2, Cdkn2aip, Lrrc41, Wipi1, Ddx41, Idh3b, Cox18, Polr1f, Tmed7, Trmt10a, Sike1, Usp20, Pdss1, Prrg4, Mob1a, Rhbdd3, Ercc1, Eif3e, Stk11ip, Trappc8, Or6c2b, Hadha,
Qpctl, Dennd1c, Hist1h2ap, Zscan29, Gtpbp3, Trappc2l, Rybp, Rbm38, Prelid3b, Ankrd28, Atxn2l, Gsn, Kif17, Setd5, Rer1, Zfp583, Utp4, Kif1b, Rbm6, Vps51, Thyn1, Tnfaip2, Ube2t, Xpnpep2, Wdr3,
Med11, Mtmr9, Bysl, Iqch, Ppip5k2, Cdiptos, Brinp3, Ubox5, Actn3, Cers2, Cyb561d1, Igkv16-104, Tmem170b, Spata7, Fam151b, Ap3m1, Zfp407, Nhp2, Agfg1, Tbc1d24, Bmf, Pik3c2b, Ido1, Gm10642, Zfp287,
Uimc1, Scarb1, Map3k1, Ubald2, Napa, Cnn2, Tlcd2, Atg101, Bcs1l, Iars1, Apex1, Slc9a8, Numb, Fam222b, Syf2, Esrp2, Dnmt3l, Fat4, Map2k7, Rspry1, Capn2, Qtgal, Cdan1, Blk, Rab2a,
Akt2, Arfgef1, Bub1b, Nfkbid, Ankrd26, Zfp316, Cyrib, Rbm4b, Miga2, Aoc2, Obsl1, Nif3l1, Chd6, Gcsh, Pabpc1l, Yod1, Ascl4, Pcp4l1, Shisa5, Exosc10, Tll1, Fam120c, Degs1, Zfp933, Ttf2,
Nppc, Hdac5, D930048N14Rik, Bbs7, Ppp4r2, Hnrnpa0, Nudt2, Tfrc, Alg13, Usp48, Fam117b, Slc35d2, Parvb, Kars1, Ptcd3, Rbm26, Maf1, Uxs1, Xrcc4, Psma3, Qrsl1, Phlda1, Rab5c, Acap3, Pcdh17,
Fbxo36, Hdgfl2, Zfp984, Cep126, Polr3b, Ap2m1, Tal1, Park7, Mtmr14, Grwd1, Pelo, Stk25, Slc35b1, Xrcc1, Rtca, Rhot2, Ntng2, Pgghg, Klhl17, Stk38, Phf7, Hprt1, Copg1, Add1, S1pr2,
Trip13, Ift70b, Eif4a3, Tfg, Fbxo42, Phyh, Mcemp1, Them4, Hrh2, Kcnb1, Tnfaip8, Cnot2, Hdhd2, Ift46, Cyp27a1, Acad11, Tmem185b, Tchp, Cpeb2, Aifm1, Clcn2, Socs2, Eif4b, Hdhd5, Phldb1,
Rnf121, Fcnb, Dr1, Zfp91, Hoxc9, Nxpe3, Lrwd1, Jak2, Aars2, Arpc1a, Disp2, Adam3, Ermp1, Dnal4, Bmp2k, Zfp532, Atp5pb, Fam204a, Invs, Gzf1, Zfp708, Tmem68, Nanp, Erp29, Pltp,
Glt28d2, Id2, Sf3a1, Tmem183a, Cd200r3, Hexim2, Zfp248, Rfx2, Pmvk, Golga1, Ficd, Fndc1, Qki, Tgds, Hsdl2, Sap30, Tsc22d4, Cd5, Ttc16, Tm9sf1, Ccr6, Pacsin2, Ech1, Dmtf1, Cipc,
Hcrtr1, Fhod1, Midn, Dync2li1, Snx8, Il1b, Spry4, Crtc3, Dtd1, Slc25a53, Kctd11, Endou, Misp3, Cul4a, Ust, Txndc17, Zfp764, Tsr3, Zfp114, Gnl2, Csnk1a1, Fam135a, Hspe1, Mrrf, Rnf5,
Pkn3, Eif4enif1, Dnajc17, Armcx2, Camkv, S100a1, Meak7, Amacr, Iba57, Bud31, Maff, Pikfyve, Lsm3, Aim2, Rbmx2, Wdr6, Prob1, Magi2, Cog7, Qdpr, Cpne9, Ulk3, Galk2, Elf4, Mdh2,
Dnaaf3, Zpbp, Pygl, Nedd9, Fcho1, Zfp703, Wdr70, Praf2, Nek8, Patj, Ift122, Trnt1, Arpc2, Arhgap25, Dctn1, Leng1, Cytip, Klf4, Foxb2, Fbxo21, Kctd5, 2610008E11Rik, Rpl31, Uprt, Tet3,
Ccz1, Rhebl1, Stau2, Ctse, Ak6, Bag6, Uqcc3, Sf3a2, Rab29, Hells, Prss53, Mxd1, Mxd4, Phrf1, Nr2f6, Coa6, Gbp4, Ripor1, Slc4a1ap, Tceal9, Slc39a3, Shprh, Cbx8, Mmgt2, Gpatch8,
Fndc3a, Wac, Tdp1, Atp5mk, Napsa, Zswim8, Dcaf15, Khnyn, Rfc3, Rab40c, Rabl3, Tcp11l2, Nup54, Flcn, Hpcal1, Ankrd24, Pik3ap1, Cr2, Dnase1l3, Gm14548, Elac2, Prkar1b, Ssh1, Mtnd4l, Mettl14,
E2f3, Nudt22, Pde4c, Rap1b, Tcf25, Tssk2, Wtap, Mgl2, Srrm1, Ptpn2, Shkbp1, Limd2, Ctsk, Zfp808, Rpl28, Mbd6, Dkkl1, B9d2, Emc3, Zmat3, Kansl1l, Rbm48, Nudt1, Ift70a1, Rmdn3,
C1d, Kif19a, Pepd, Lsm4, Pabpn1, Smdt1, Ormdl1, Entrep3, Gpr34, Acsl1, Ppp2r5d, Tlr1, Ncbp2as2, Pfdn6, Sack1f, Capn15, Rab3gap1, Synpo2, H1f1, Tsr1, Irf3, Gal3st1, Bivm, Phka2, Gtpbp10,
F8, Ccl5, Ring1, Ap4e1, Btf3l4, Fam98c, Ak8, Mtch1, Desi2, Racgap1, D8Ertd738e, 9030612E09Rik, Tmem38a, Prxl2a, Wdr59, Lca5l, Ogt, Fadd, Nsmaf, Rasgrf2, Tasor, Rpl41, Sphk2, Trappc3, BC106179,
Tesk2, Sv2a, Bzw2, Fam53c, Tfpi, C2, Acadvl, Mef2a, Iqsec1, Crcp, Zscan2, Heatr5b, Llgl1, Gstp1, Lrrc49, Orai1, Ly75, H2-Q7, Atf6, Ep300, Rabac1, Tspan5, Rab11a, Pcbp4, Zfp566,
Irs1, Arf6, Klf13, Pole2, Dmxl1, Gm5475, Prpf6, Cdc23, Ptma, Pgm1, Lrrc8a, Cdca4, Bmyc, Wdr89, Nfix, Tnpo3, Gtf3c1, Dnajc13, Tert, Jade3, Nkiras1, Stx1a, Immp1l, Ppme1, Katnbl1,
Clca3a1, Ldlr, A130057D12Rik, Tk2, Pakap, Hirip3, Supt4a, Ndufv2, Dut, Gm21974, Shox2, Atm, Zeb1, Nacc1, Trim13, Gmds, Psme4, Arfip2, Il17f, Slc38a10, Meaf6, E130116L18Rik, Brf1, Prpf38a, Fmn2,
Prps1l3, Rrs1, Ttll1, Snapc4, Mgst3, Ninl, Elmo2, Kbtbd6, Golm2, Mtap, Htra2, Plagl2, Znhit2, Bcl2l2, Fv1, Mif, Slc7a7, Sfi1, Rsbn1l, Srrm2, Pabir2, Mbd2, Rps19, Tuba1a, Llph,
Rmc1, Zc3h14, Thap12, Gtf3c3, Pcmtd1, Slc71a2, Cd82, Mettl17, Fnbp4, Snrpd3, Rmi1, Slk, Rilpl1, Gsr, Sash3, Col1a1, Spopl, Pex11g, Bnip3l, Rab11fip5, Zfp266, Irag2, Coro2b, Hyou1, Zfp811,
Snx11, Haus4, N4bp1, Mnd1, Azin2, Hif1an, Rhog, Myg1, Nr2c1, Naa25, Zfp68, Dennd4a, Sap30l, Bclaf1, Psmd2, Tlr9, Zfp605, Ifnar2, Sephs1, Pi16, Gipc1, Psme1, Zfp318, Dhx35, Timm17a,
Hspbp1, Trabd, Cnbp, Cxcl10, Cldn12, Comt, Pih1d2, Wdr44, Taf13, Dnajc16, Dcun1d3, Ube3b, Erich1, Sfxn1, Tspyl4, Cep85, Emsy, Tmem161a, Msn, Trub2, Polr3a, Utp6, Slc22a23, Angel2, Vps33b,
Cfap61, Cep68, Hnrnpab, Polh, Il2rb, Wbp4, Hoxa3, Celf2, Yju2b, Zfp296, Sec22c, Sema4c, Dnajc21, Poldip3, R3hdm1, Ndufc1, Erh, Pdcd5, Commd1, Micu1, Zap70, Ifit2, Gk, Nbeal2, Gda,
Tlx2, Ubap2l, Ing1, Zc2hc1a, Mrm2, Uqcr10, Rfc4, Epb41l4a, Marf1, Ipo9, Siah1a, Afg3l1, Rbl2, Adpgk, Trmt112, Eml3, Tab3, Tex2, Slc61a1, Harbi1, Sft2d1, Nr2f1, Poc1a, Ube2d3, Odad4,
Tmem106c, Prickle4, Foxj1, Dhx34, Rpl4, Ythdf1, Scrt2, Fam50a, Slc1a5, Ccdc63, Tmem260, Kdelr2, Efna5, Ddrgk1, Rabl2, Proser3, Tbccd1, Syt11, Pard6b, Gorasp2, Pop4, Xpo7, Zc2hc1c, Ptdss2, Cul5,
Prdx6, Ccdc191, H2-Ab1, Cenpq, Spty2d1, Kcnh3, Selenot, Fam199x, Rpgr, Dmac1, Wbp2, Gsto1, Ptk2b, Atp1b1, Rubcn, Pld1, Zfp606, Brd3, Pcgf6, Rangrf, Slc72a1, Parpbp, Furin, Tox2, Ergic1,
Perp, Gatad1, Necap1, Slc4a7, Gnpda1, Rtn4ip1, Sdccag8, Cd52, Katnal1, Rala, Zfp467, Gtf2a1, Odf2, Mtcl2, Abi2, Iqgap3, Rrp15, Spmip11, Tnni2, Tnfsf12, Ergic3, Nfkbiz, BC034090, S100a10, Ift54,
Shisa2, Ufd1, Nptx1, Snrpc, Tent5c, Nek4, Or10aa1, Ahctf1, Eaf2, Hnrnpa2b1, Mrpl17, Ppargc1a, Sec23b, Amfr, Ap5b1, H2az1, Gm20422, Nox4, Klf10, Ice1, Uqcc2, Ckb, Tars2, Ankrd9, Sec24a,
Ppargc1b, Rbbp9, Pdpr, Tspan32, Mapda, Urgcp, Cbx1, Adam15, Srp14, Zfp182, Gja1, Snd1, Pik3cd, Clba1, Zfp81, Cpd, Dnajc25, Cbll1, Slc50a1, Smyd4, Itga9, Ptdss1, Dusp10, Ash1l, Eif2b2,
Coq8b, Crebrf, Sclt1, Lonrf3, Mrpl12, Stx1b, Sh3bp2, Rprd2, Osbp, Zc3h12d, Zmiz2, Ldlrap1, Rit1, Pip5k1c, Cct7, Yaf2, B3gat3, Ubash3b, Prodh, Ddias, Tmed4, Ccnq, Ikzf5, Dmac2, Rngtt,
Atxn3, Snrpa1, Adck1, Kdm3a, Rasa2, Snx30, Gnai3, Msl3l2, Zfp292, Pigb, Tgfb1, Slc20a2, Zfp946, Kif22, Cuedc2, Dhx30, Coq6, Slc22a5, Rpl11, Panx1, Tbxas1, Plcl2, Rpa1, Best1, Lig1,
Fuom, Unc93b1, Topbp1, Uchl1, Ipo13, Lyst, Kat7, Esd, Epas1, Rpl27a, Ints7, Klhl28, Gss, Ptgr2, Ticam1, Papln, Irgm1, Xpo6, Btbd19, Pgap6, Lpar5, Crisp1, Afp, Ggct, Nf2,
Anapc5, Prnp, Rnaseh2c, Zfp1006, Upf3b, Fmnl2, Commd7, Zfp74, Sebox, Erlec1, Brd7, Syt2, Arc, Son, Mob3c, Arhgap1, Stat3, Fam133b, Tagln3, Batf, Smim14, Mrpl43, Diaph2, Phf11a, Dtl,
Mrps15, Cirbp, Ddx55, Mccc2, Enox2, H2ac13, Tspan14, Zfp189, Selenoh, Pla2g12a, Bri3, Mvk, Abhd11, Mapk1ip1, Parp8, Akr1b1, Cfap184, Stoml2, Ercc6l, Spo11, Igtp, Brcc3, Xrn2, Sh3bp1, Gltp,
Ptpro, Tmx3, Txndc15, Atp9b, Ptprc, Astl, Man2a2, Gapvd1, Ap1m1, Ppp1r12c, Rai14, Itgad, Mycn, Fcrl5, Ints13, Cdc20, Ssc4d, Mtfr2, Mcm3, Pcdhgc3, Abcc5, Slc60a2b, Ccdc117, Nherf1, Smim13,
Zpr1, Lrrc56, Zfp160, 9930111J21Rik1, Ube3c, Tcam1, Fryl, Mrps9, Mtnd1, Ccnjl, Efnb2, Vamp4, Tnrc6a, St6galnac6, Ulbp1, Slc16a1, Ccdc116, Pde6d, Rtraf, Prpf4b, Vps11, Yeats4, H3c2, Thap2, Dgkg,
Tmem229b, Ttc39b, Timm23, Med8, Gtse1, Cyp11a1, Depdc5, Ptpn12, Actr5, Zfp868, Krcc1, Foxc2, Tsfm, Pheta1, Mtbp, Ptges2, Arl8a, Zyg11b, Sipa1l1, Ccno, Qrich1, Gm5141, Tfec, Myo9b, Zfp951,
Gm42957, Fbxo8, Zc3h11a, Nkap, Mfsd8, Sapcd2, Lrrc46, Mocs2, Gm21992, Mga, 2510039O18Rik, Ywhah, Cradd, Sars2, Nup214, Brd10, Myb, Kdm6b, Rpl13, Pink1, Gm20521, Haus6, Naaa, Metap1d, Actr3,
Plpp1, Fkbp7, Zfp689, Sipa1l3, Dtx1, Bag1, Ap1g2, Dnajc7, Stx5a, Zwint, Dnajc1, Nudcd3, Cox11, Satb1, Tnfsf10, Ddx39b, Dis3l2, Cox7a2l, Cmc4, Cep350, Plk2, Becn1, Cpsf1, Spr, Nsd3,
H2ac22, Ryr1, Acaa2, Mapre1, Rgl2, Atxn2, Smim41, Tnfaip6, Tmem147, A930002H24Rik, Slc25a10, Kcnk5, Snrnp40, Cep128, Magi3, Psmf1, Slc38a2, Dap, Mdm2, Zfp526, Socs6, Comtd1, Gla, Cbfa2t3, Esrra,
Timd2, Lrrc45, Gm21985, Oma1, Pla2g6, Ydjc, Abhd16a, Col8a1, Ndufaf2, Mrpl9, Stard7, Pclaf, Wnt10a, Rims3, Npb, Retreg2, Zfp1007, Sirt1, Foxo1, Oasl2, Fdft1, Dpy30, Uhrf1, Phpt1, Dok1,
Ccl4, Fcer1g, Armc2, Oosp1, Rspo1, Rgs2, Hnrnpdl, Rasa3, Gng13, Gas2, Phb1, Eif6, Marveld1, Psmc2, Gdpd1, B3gnt4, Dhx36, Zfp599, Cstf1, Rap1a, Akr1a1, Gm28044, Zfx, Tmem65, Blmh,
Ndufa12, Rmi2, Gpn3, Xylb, Fbxo2, Cped1, Igf2bp2, Acadl, Tfcp2, Nudt3, Arrdc4, Chsy1, Trim62, Zfp687, Cenps, Golph3l, Gm17324, Mapkapk5, Exd1, Birc6, Mapk11, Gpn1, Uqcc1, Cdip1, Cbx4,
Dkc1, 9130230L23Rik, Tada3, Acp3, Tmem138, Itih5, Rps9, Ikbkg, Gpr19, Eps8l2, Tmem127, Polr3e, Ppp1r11, Gne, Ammecr1l, Rbm45, Uba6, Plxnc1, Wwtr1, Fsbp, Slbp, Ighj1, Srfbp1, Kdm5d, Pik3r1,
Ggn, Gfm2, Med20, Phf12, Ndufaf5, Dock8, Fbxl9, Tmem209, Atpaf2, Prdm4, Kif26a, Dapp1, Ifih1, Atp6v0c, Rnase12, Mex3d, Slc39a13, 1810049J17Rik, Pcbp2, Upk3bl, Senp7, Eif1a, Atg14, Mars1, Sort1,
Jakmip1, Samd10, Csnk1g2, Fam107b, Malt1, Brpf3, Setd7, Tnfsf9, Dpm3, Samd5, Glmp, Lix1l, Ormdl2, Clcn7, Tbc1d25, Xpr1, Mob3a, Asrgl1, Slc10a3, Ccdc148, Tmem164, Hmgn2, Tpp2, Hmga1, Tfdp2,
Dnlz, Syndig1l, Ctso, H2-DMb2, Plet1, C2cd2, Zswim4, Nip7, Cyb561a3, Cacng2, Cwc15, Zbtb49, Naprt, Cpox, Themis2, Ccdc134, Samd9l, Ccr10, Rad1, Rtf2, Ggta1, Tspan17, Trp53rka, Pbdc1, Rin1,
Tmem69, Gpr132, Hmgcll1, Dnah6, Ttf1, Dnajc14, Pacsin1, Wdr43, Slc17a9, Trim25, Mapk1, Srpk3, Ccdc50, Mrpl37, Zfp995, Rassf4, Rnf225, Rad9b, Bfsp2, Mocs1, Zfp950, Garnl3, Cacnb3, Mafg, Barhl1,
Dhdh, Cox5a, Gm10715, Hoxa7, Tmsb15l, Ints8, Gm16253, Gm11110, Sub1, Trmt1l, Ppt1, Cwc27, Tap1, Erfe, Rara, Znrf2, Tada1, Tmem41a, Eif2a, Ibtk, Cfap58, Ybx1, Mxra7, Snx17, Elapor1,
Itga1, Zswim7, Thoc6, Pigl, Slc30a6, Idi1, Aldh9a1, Bdp1, Apip, Mkx, Nubp1, Crk, Bub3, P2rx4, Gm10964, Mmp9, Commd4, Gm20441, Pnpla1, Ubn1, Mrpl50, Gca, Acadsb, Glrx5, Pde3b,
Ostc, Jcad, Use1, Bhlhe40, Dip2c, Eif2ak4, Ube4a, Nudt21, Foxp4, Smim11, Grhl1, Thap1, Cfap57, Fank1, Wdr81, Dedd, Cdipt, Ighv1-69, Fdx1, Sdf2l1, Srf, Rhoh, Abce1, Iqgap2, Zkscan17,
Alg6, Rnf152, Enkd1, Snf8, Tmem70, C1ql1, Srr, Rnase4, Tg, Lhfpl2, Gm28047, Eif3l, Cystm1, Frg2f1, Pde5a, Gm11175, Cyp1b1, Sgms1, Ppp4r3a, Prkar1a, Cep131, Gm43302, Ddr1, Tbc1d5, Nt5c2,
Slc4a2, Hdgf, Meis1, Otulinl, Cdnf, Entpd7, Icos, Fam131a, Skp2, Mpv17, Slc25a40, Sde2, Lrrc1, Inpp5b, Serpinb6a, Tecr, Cdk19, Mydgf, Ift52, Zfp418, Spaca9, Asphd1, St7, Mta3, Cbx6,
Kcnj2, Slfn8, Clp1, Suox, Tor1aip1, Fam169b, Fem1a, Cep120, Blvra, Rdm1, Gdpd5, Dock6, Snapc5, Aatk, Trak2, Gak, Brox, Zfp777, Eef1d, Senp8, Arhgef39, Bhlhe41, Vapa, Mettl28, Rnmt,
Mrnip, Cyp4f16, Pspn, Rrp36, Nadk2, Ndrg1, Macroh2a1, Klhl15, Rps6kc1, Hdac6, Akip1, Usp12, Tm7sf2, Tex22, Puf60, Dynlt4, Atp5pf, Ppm1a, Zfp457, E030030I06Rik, E130114P18Rik, Nt5m, Rida, Trim27, Sh3bgrl3,
Sfxn5, Cnot12, Ppp1r3e, Nudt13, Mtnap1, Zfyve1, Mageh1, Or8g36, Aph1b, Ubr4, Lgals8, Crebl2, Adipor2, Gtf2h1, Atrn, Gpsm1, Wdr33, Schip1, Specc1l, Wbp1, Traip, Micos10, Tmem87b, Tsg101, Exoc8,
Ltbp1, Cyhr1, Map3k7, Ect2, Fnbp1, Ndufaf4, Ppp1r13b, Bcl2l14, Asnsd1, Kif16b, Kif20a, Map2k1, Mkrn1, Lipe, Ppm1l, Ciao1, Arvcf, Elf2, Gm26965, Sp2, Zcwpw1, Dpf2, Zfp747, Tut7, Tbc1d22b,
Large2, Kash5, Adgrl2, Tppp, Tubb5, Chtf18, Syap1, Txn2, Inpp5k, Slc2a9, Cox20, Abhd5, Mmd, Lamtor3, Ppp2r5a, Bicd1, Tceanc, Fahd2a, Prpf31, 1700010I14Rik, Dhrs3, Hinfp, Anxa11, Pelp1, Speg,
Ube2v1, Cdkn1c, Rcc1l, Cand1, Il6, Ift56, Klc2, Ly6e, Atf1, Gm29609, Adsl, Bcl2l15, Smad1, Zfp729b, Klhdc4, Rps2, Prkar2a, Rpap2, Tent5a, Cfdp1, Mbtd1, Nat8f4, Derl1, Ccdc71, Get1,
Zfp46, Svbp, Prkdc, Cwc22, Rpl18a, Pbx2, Trdmt1, Dhx40, Stimate, Aldoa, Rbpms, Gm17349, Zfp800, Erp44, Bloc1s4, Yme1l1, Smap1, Srebf2, Slc23a2, Ccdc12, Prdx4, Oacyl, Emp1, Mgat1, Actn1,
1700056E22Rik, 3110070M22Rik, Hap1, Dpysl2, Cpeb3, Spin2c, Mdn1, Fam3a, Sypl1, Synj2bp, Parp9, Rpgrip1l, Tigar, Dlk2, Mfap3, Zfp386, Ccdc66, Oas1c, Cbarp, Thumpd2, Taf5l, Setx, Cideb, Mcee, Mecr,
Pi4ka, Cd8b1, P2rx5, Nsfl1c, Hnrnpl, Mtcl1, Marchf1, Dagla, Pycr1, Rpl10, Ddx24, Tcp11, Smg7, Cul1, Dscc1, 2310033P09Rik, Gpat3, Med15, Stxbp6, Wasf1, Unc13d, Spin4, Gdf9, Mettl22, Tex14,
Wrnip1, Lgi3, Uchl5, Camk1, Nudt16, Mrps27, Ccdc163, Rbis, Pmm2, Gpaa1, Rint1, Dsn1, Gcfc2, Herc4, Sack1d, Tent4a, Repin1, Slc35g1, Xylt1, Mnmip1, Mrpl47, Rab5b, Eprs1, Cd3d, Cdk2,
Gadd45a, Rexo1, Zbtb41, Mtf2, Cyb5r3, Ppp1r2, Map2k6, Coq3, 1810062G17Rik, Acot9, Lrrc3c, Klhl20, Slc22a21, Cnnm3, Smim17, Trp53inp1, Trim21, Lsm6, Khsrp, Rwdd4a, Man2b2, Yjefn3, Shfl, Jag1, Sash1,
Zfand2a, Actl7a, Trappc6b, Rpl36, Mknk1, B3galnt2, Fech, Osbpl8, Per3, Exosc4, S100a6, Dnah1, Kcnab2, Ppp1r7, Smu1, Nudc, Aurka, Apoh, Vmn1r15, Ccdc77, Ttc17, Gsdmd, Pde7a, Mims1, Cnksr3,
Slpi, Ngly1, Vash1, Nudt4, Rgs9bp, Chmp5, Pih1d1, Eny2, Clstn1, Zfp524, Cdk9, Lpcat2, Cd3g, Sult2b1, Taf10, Zfp827, Polr1a, F13a1, Csde1, Scamp5, Plekhh2, Kcnj16, Arhgef19, Gcn1, Gtf2h4,
Plagl1, Ptcd2, Brat1, Hif1a, Skic8, Mdh1b, Eea1, Scly, Tinf2, Ssb, Rnf144b, Fau, Ccdc9, Jrk, Ccnyl1, Folr1, Slc2a8, Slfn9, Gmpr2, Gm5431, Trmt10c, Med18, Gch1, Dus4l, Sntb2,
Isca1, Gata3, Usp19, Stk11, Bop1, A930033H14Rik, Aldh6a1, Tmem203, Cep135, Cacna1a, Zfp580, Yju2, Gpr137c, Hras, Cox5b-ps, Rec114, Bmal1, Steap3, Wdr47, Mthfr, Il21r, Tagap1, Rrp12, Atg12, Hook3,
Tceal8, Scyl2, Pip4p1, Gpx4, Smpd5, Saxo2, Narf, Efhd2, Trp53bp2, 2810021J22Rik, Hacl2, Elmod3, Phtf2, Gm10392, Dtx3l, Vasp, Larp4, Foxd1, Sp1, Pgd, Ddx6, Hsd17b13, Rplp1, Ift172, Sh2d2a,
Slamf9, Zdhhc8, Uqcrc1, Ints12, Tbc1d1, Zfr, Coro6, Mylk, Naf1, Trpm7, Nup107, Nudt19, Gng12, Eif3d, Haao, Asb4, Cdt1, Slc48a1, Igf2bp1, Rraga, Nlrx1, Tapt1, Zfp513, Cfap20, Sccpdh,
Sla2, Serpinb1a, Eral1, Gbf1, Bcdin3d, Ttc8, 4930544D05Rik, Acer2, Ntn4, Zfp87, Poc1b, Cdc16, Eif4g3, Epc1, Prdm15, U2af1l4, Zfp169, Ighv2-2, Ifna13, Creld1, Arsa, Mtarc2, Bmp8a, Ccm2l, Rnf26,
Arhgap39, Rpl39, Klhl10, Snai1, Sbno2, Igkv1-110, Sema3g, Npr3, Sox12, Eif5, Qtrt1, Adh5, Ccdc112, Cep57l1, Rab11fip3, Tars1, Nvl, Gm5464, Sec11a, Pacc1, Ttyh3, Sart1, Pan3, Pkmyt1, Chit1,
Zmynd11, Vps26a, Gdnf, Pnpt1, Actr10, Gen1, Chm, Mrps17, Mrtfb, Vps28, Relch, Dcaf10, Rapgef6, Mrpl19, Cemip2, Anks1, Zmym3, Zfp799, Dnajc10, Slc39a8, Vmac, Dnm1l, Nebl, Pdlim7, Map2k2,
Gfod2, Dlat, Zfp362, Dnajb12, Etfdh, Slc25a38, Cdc34, Sco1, Zfp367, Sanbr, Fndc11, Plcb3, Pwwp2a, Bltp3b, Lgals3bp, H2-T22, Taf1c, Ptprcap, Psmc6, Srsf4, Ovca2, Mpp7, Snrpb2, Rps6ka1, Kat2b,
Spdya, Mitf, Styx, Otub2, Rpusd2, Fam221a, Cdyl2, Actn2, Cuedc1, Ppp1r13l, Adam19, Egf, Tmem258, Golga7, Hmmr, Atg13, Cfl2, Cldn34c1, Plcxd2, Zfp397, Stim1, Plpp3, Armh3, Parp11, Syce2,
Ngrn, Bcorl1, Upf1, Myo1f, Mad2l2, Slc37a2, Hace1, Maf, Eef1e1, Pxk, Scnn1g, Rpl35a, Olfml3, Ppp1r16b, Nap1l1, Fkbp11, Ranbp10, Mta1, Ppp3cc, Ifi213, Dnajb9, Aunip, Fanca, Rpl5, Rpp25l,
Tprkb, Tmem232, Ighv1-26, Kif21a, Slc35b4, Pigw, Slc4a8, Mcm6, Pigyl, Abcf1, Dnaja4, Six1, Cert1, Ctdnep1, Mettl25b, Scn2b, Eif2ak2, Cox7a1, Plk4, Xkrx, Plk1, Adcy3, Prr16, Armh1, Tmem144,
Cdk11b, Mis18bp1, Kmt2a, Ppp1r35, Shank1, Tbcb, Srsf6, Kantr, Sgk1, Elp5, Cep97, Zbtb8os, Slirp, Mlycd, Hdac11, Lsm2, Adcy7, Mapk8ip2, Ccl9, Enoph1, Ablim1, Parp2, Gtf3c2, Ccdc85a, Dnajc28,
Tec, Ampd2, Cd37, Nup42, Tma16, Osgep, Ptpn9, Mien1, Khdc4, Pcdhb17, Gdf11, Ctnna1, Wnk4, L3hypdh, Acsl5, Sfxn4, Arid4a, Pigz, Shisa3, D5Ertd579e, Rabif, Rplp0, Ppig, Dtnb, Dhrs13,
Ndufs7, Kdm1b, Rab5if, Top1mt, Bri3bp, Yeats2, F8a, Tbc1d7, Fem1c, Oser1, Lin7b, Rpl35, Lig4, Ciao2b, Brd8, Sacm1l, H1f5, Glmn, Birc2, Rsu1, Dok2, H2-Q4, Il6ra, Ehmt1, Ankzf1,
Reep6, Cxcr4, Snap23, Polk, Arl1, Foxo3, AW146154, Xpo1, Vav2, Thra, Cdc42ep4, Polr2m, Nxt2, Ddx10, Abca17, Sap30bp, Cybb, Cyth1, Fam219b, Ndufs8, P2ry13, Zkscan4, Tbca, Dpp3, Zdhhc17,
Nr6a1, Hacl1, Zik1, Col27a1, Pax5, Derl2, Sec16a, Snai3, Faf1, Stag2, Dhrs7b, Sox13, Tent5d, Rtcb, Fis1, Adgrg6, Cnot9, Rcor1, Taar3, Map1lc3a, Tpd52, Hadhb, Mcat, Rgs14, Mzt1,
Ifi27, Mctp1, Apobec3, Zfp422, Ell2, Mogs, Zzef1, Hgh1, Tasl2, Ostf1, Pkib, Tanc2, Cracr2b, Rbbp7, Rhov, Cd2ap, Rps6kl1, Aig1, Trim23, Gpr107, Tnfaip8l2, Cacybp, Naga, Gtf2b, Gphr,
Pigo, Per2, Cyb5r4, Oat, Ppil3, Eif4e, Fhl3, Cdk5, Arb2a, Zfpm1, Npr1, Ndufa11, Ppp6r3, Srpk2, Rpl26, Ufm1, Pigv, Pias3, Trim26, Flt1, Zmynd12, Mroh8, Dxo, Cog8, Dipk2a,
Prickle3, Cnot1, Gnl3, Cep83, Phlpp2, Slc4a11, Rab18, Fam185a, Prr3, Nqo1, Isca2, Rsbn1, Thumpd1, Slc16a6, 1500011B03Rik, Duox2, Map3k20, Man1b1, Mars2, Emb, Snx14, Impdh1, Ankrd52, Prps2, Psmd4,
Mrps5, H2-T10, Cspp1, Lrrfip1, Dhx29, Ano10, Acsf2, Igf1r, Gls, Rasal3, Fbxo10, Mrpl21, Trim34a, Pip5kl1, Cops4, Mrto4, Eef1akmt1, Cops5, Ppp5c, Cfap97d1, Gm8113, Wwp2, Xlr4a, Cd84, Slamf1,
Cd160, Tpcn2, St13, Nme7, Strbp, Dus3l, Zfp942, Cxcr6, Ebp, Tenm4, Rnf31, Unc119, Gm5111, Ppp4r1, Retsat, Lrrc14, Syvn1, Tgoln1, Card11, Dync1li1, Selenom, Bcl2a1b, Pyroxd1, Mtor, Zbtb22,
Med9, Cyb5d1, Zfp763, Dph1, Mrpl54, Gnpda2, Tirap, Gm10837, Zfp263, Atp5f1b, Rgs16, Helz2, Prkab1, Nanos1, Tk1, Hipk4, Map2k5, Adam11, Mrpl33, Ubxn8, Med4, Gm9776, Rcn3, Chka, Tafa2,
Bod1, Cct5, Etv4, Dusp23, Fam227b, Aldh18a1, Tomt, Clcn3, Vamp8, Il1r2, Spns3, Lcor, Ankrd10, Pdgfra, Dusp14, Mocs3, Nme5, Mfsd12, Atat1, 6430548M08Rik, Begain, Adat1, Prmt5, Ap1s2, Tmem243,
Nsmce3, Golga4, Ppfibp1, Nme2, Zfp954, Loxl3, Atp2a3, Phf11b, Tnrc18, Pfas, Tmcc2, Morn4, Myzap, Fbp2, Wsb2, Fbxo46, Gid8, Zfp382, Tubgcp6, Gcc2, Alcam, Slc25a26, Nf1, Cmya5, Gzmd,
Ankrd22, Rbm15, Cdk2ap1, Bckdhb, Ube2r2, Kxd1, Abcb1a, Oip5, Snw1, Zdhhc24, Pls3, Nphs1, Mrpl35, Mtco1, Ppp3r1, Iah1, Pot1a, Rab11fip2, Pgls, Ccm2, Stk26, Ago1, Pin1, Usp27x, Ifitm3,
Rab21, Tmem33, Bpnt1, Fibp, Ucp2, Bud13, Sass6, Top3b, Spindoc, Rlf, Crls1, Spmip1, Blcap, F2r, Alg9, Rhot1, Gpr35, Lcp2, Igkj5, Pou2f2, Tshz1, Mapk12, Rnpepl1, Elovl3, Fgd3

Transcription factor: Kmt2a (lysine (K)-specific methyltransferase 2A)
